# BL3841 (KDM5B)

Organism: Homo sapiens
Source: Harmonizome dataset NURSA Protein Complexes
Set type: protein complex
Association: protein-protein complex associations by identification of protein in complex recovered using IP-MS
Measurement: protein complex by immuno-precipitation followed by mass spectrometry

Genes (220):
ACTA1 ACTB ACTC1 ACTN4 ALDOA AMBRA1 ANLN ANXA1 ANXA2 ANXA4 API5 B3GLCT BAG3 C2CD3 C4B CALCOCO2 CCAR2 CCT2 CCT5 CCT8 CDC5L CHD4 CHERP CKAP5 CLASP1
CLASP2 CLIC1 CLTC CNOT1 COPA COPZ1 CSTA CTNND1 CTTN DCD DDX17 DDX19A DDX39A DDX3X DDX46 DDX5 DIDO1 DMAP1 DNAH2 DNM2 DSN1 DSP DYNLL2 ECT2 EEF1A1
EEF1A2 EIF4A2 EIF4A3 EIF4G1 ELOB ELOC ENO1 EWSR1 FASN FAT1 FCHSD1 FHL2 FHL3 FIP1L1 FNBP4 FUBP1 GAPDH GAPDHS GATAD2A GPI GTF2I GTF3C3 GTF3C5 GTSE1 HCFC1
HDLBP HLTF HNRNPF HNRNPK HNRNPM HNRNPU HSP90AA1 HSP90AB1 HSPA1B HSPA5 HSPA6 HSPA8 HSPB1 HSPD1 IGFBP3 IQGAP1 KDM1A KDM5B KDM5C KIF11 KIF23 KIF2C KIFC1 KPNB1 LDHA
LDHB LMNA LRP11 LRRC1 LUC7L MAD1L1 MAGED2 MARS1 MATR3 MIER1 MSH6 MTA2 MYNN MYO3B MYO5A MYO5C NACA NACC1 NDRG1 NIBAN2 NSL1 NUMA1 NUP107 NUP93 PARP1
PCBP1 PCBP2 PDS5A PFKP PGAM1 PIAS2 PKD2 PKP3 PMF1 POLD1 POLDIP3 PRDX1 PRKDC PRRC2A PTBP1 RACGAP1 RAD50 RANGAP1 RAVER1 RBBP4 RBBP5 RBM25 RBM33 RBM39 RBMXL1
RFC1 RFC2 RFC3 RFC4 RFX7 RIF1 RPL10A RPL11 RPLP0 RPRD2 RPS27A RPS6KA1 RUVBL1 RUVBL2 SCAF8 SEPTIN2 SEPTIN8 SEPTIN9 SF3A1 SF3B3 SFPQ SKP1 SMARCA1 SMARCB1 SMARCC1
SMARCC2 SMC1A SMC2 SMC3 SNRPF SP1 SPOPL SRGAP2 SRP14 SYMPK TARDBP TBC1D10C THOC2 TIMELESS TJP2 TKT TLE3 TOP2A TOP2B TPX2 TRIM21 TRIM28 TRIP13 TUBA1B TUBA3E
TUBB TUBB4B TUBB6 U2AF1 U2SURP UBA1 VPS13B WAPL WDR5 WDR82 WIZ WRNIP1 XPO1 XRCC6 YWHAB YWHAE ZBTB34 ZC3H14 ZC3H18 ZZZ3
